Set: Mouse Motor Cortex-cluster-Pvalb+ Gabrg1+ GABAergic Neuron
Species: Mus musculus
Database: Enrichr library Azimuth 2023
Set type: marker genes of a cell type
Resource: https://azimuth.hubmapconsortium.org/

Genes (9):
Erbb4, Gabrg1, Gm16685, Gpc4, Il1rapl2, Pth2r, Pvalb, Sox5, Th
